Gene list: Motile cilium
Species: Homo sapiens
Database: Enrichr library Jensen COMPARTMENTS
Set type: proteins located in a subcellular compartment
Resource: http://compartments.jensenlab.org/

Genes (124):
ABHD2, ACTL7A, AK1, AK2, AK8, AKAP3, AKAP4, ALMS1, ANXA1, ARL13B, ATP2B4, BBS2, BBS4, C10orf90, CABS1, CABYR, CATSPER1, CATSPER2, CATSPER3, CATSPER4, CATSPERD, CATSPERG, CCR6, CEP20, CEP295,
CEP89, CFAP100, CFAP206, CFAP65, CFAP73, CIMAP1A, DAAM1, DDX6, DEFB1, DNAAF19, DNAH1, DNAI2, DNAJB13, DRC4, DRC7, DRC9, DRD2, DYNC2LI1, DYNLT4, ENKUR, FLACC1, FSCB, GABARAP, GLIPR1L1, GSTM3,
HAVCR1, HIF1A, HK1, HSP90AA1, IFT172, IFT20, IFT27, IFT46, IFT52, IFT74, IFT81, IFT88, INTU, IQUB, KIF2A, KLC3, LDHC, LOC100653515, MAK, MKKS, MNS1, NHERF1, NME5, NME8, NPHP1,
ODF1, ODF2, ODF4, OXCT2, PACRG, PAFAH1B1, PFKM, PGAM4, PGK2, PKD1, PKD2, PRKACA, PTCHD3, RNF38, ROPN1B, ROPN1L, RPGR, RSPH1, RSPH4A, RSPH9, SAXO1, SCNN1A, SEPTIN12, SEPTIN4, SLC25A31,
SLC26A3, SLC26A6, SLC9C1, SLIRP, SORD, SPA17, SPAG16, SPAG17, SPAG4, SPAG6, SPATA6, SPEF1, SPEF2, SQSTM1, TAS2R43, TEKT2, TEKT3, TEKT4, TEKT5, TPGS1, TSGA10, TSSK1B, TXNDC8, WDR19
